Organism: Canis lupus familiaris
Source: Gene Ontology annotations
Aspect: biological process
Evidence codes: IEA electronic annotation

Genes annotated directly (1):
- STX1B (syntaxin 1B): involved in, IEA

GO term: positive regulation of spontaneous neurotransmitter secretion
Any process that activates or increases the frequency, rate or extent of spontaneous neurotransmitter secretion.
Identifier: GO:1904050
Synonyms: positive regulation of stimulus-independent neurotransmitter secretion; up regulation of spontaneous neurotransmitter secretion; up regulation of stimulus-independent neurotransmitter secretion; up-regulation of spontaneous neurotransmitter secretion; up-regulation of stimulus-independent neurotransmitter secretion; upregulation of spontaneous neurotransmitter secretion
Parent terms: is a positive regulation of neurotransmitter secretion; is a regulation of spontaneous neurotransmitter secretion
Regulates: positively regulates spontaneous neurotransmitter secretion
